platelet-derived growth factor receptor signaling pathway
Mus musculus, Gene Ontology annotations

The series of molecular signals initiated by a ligand binding to a platelet-derived growth factor receptor on the surface of a target cell, and ending with the regulation of a downstream cellular process, e.g. transcription.

Identifier: GO:0048008
Synonyms: PDGF receptor signaling pathway; PDGF receptor signalling pathway; PDGFR signaling pathway
Parent terms: is a cell surface receptor protein tyrosine kinase signaling pathway
Child terms with annotated genes: platelet-derived growth factor receptor-alpha signaling pathway (2); platelet-derived growth factor receptor-beta signaling pathway (7); VEGF-activated platelet-derived growth factor receptor signaling pathway (3)
Aspect: biological process
Evidence codes: IBA biological aspect of ancestor; IDA direct assay; IEA electronic annotation; IGI genetic interaction; IMP mutant phenotype; ISO sequence orthology; ISS sequence or structural similarity; NAS non-traceable author statement

Genes annotated directly (39):
- Rapgef1 (Rap guanine nucleotide exchange factor (GEF) 1): acts upstream of or within, IMP PMID:12466202
- Plekha1 (pleckstrin homology domain containing A1): acts upstream of or within, IMP PMID:17143286
- Pten (phosphatase and tensin homolog): involved in, ISO
- Pdgfb (platelet derived growth factor subunit B): involved in, NAS PMID:7679113; ISS; IBA; ISO
- Plat (plasminogen activator, tissue): acts upstream of or within, IDA PMID:15372073; IMP PMID:15372073 | involved in, IBA
- Abl1 (Abl proto-oncogene 1, non-receptor tyrosine kinase): acts upstream of or within, IMP PMID:18827006; IDA PMID:20417104 | involved in, IEA
- Schip1 (schwannomin interacting protein 1): acts upstream of or within, IMP PMID:17143286
- Myo1e (myosin IE): acts upstream of or within, IMP PMID:17143286
- Abl2 (ABL proto-oncogene 2, non-receptor tyrosine kinase): acts upstream of or within, IGI with Ptpn11 PMID:18827006 | involved in, IEA
- Pdgfra (platelet derived growth factor receptor, alpha polypeptide): acts upstream of or within, IMP PMID:17143286 | involved in, IEA; ISO
- Pdgfc (platelet-derived growth factor, C polypeptide): acts upstream of or within, IDA PMID:15372073 | involved in, IBA; IEA; ISO
- Nr4a3 (nuclear receptor subfamily 4, group A, member 3): involved in, IEA; ISO
- Pdap1 (PDGFA associated protein 1): acts upstream of or within, ISO
- Mir875 (microRNA 875): involved in, IDA PMID:32188878
- Bcr (BCR activator of RhoGEF and GTPase): involved in, ISO
- Zfand5 (zinc finger, AN1-type domain 5): acts upstream of or within, IMP PMID:17143286
- Zfp950 (zinc finger protein 950): acts upstream of or within, IMP PMID:17143286
- Iqgap1 (IQ motif containing GTPase activating protein 1): involved in, IMP PMID:17563371
- Jak2 (Janus kinase 2): involved in, ISS; ISO; IEA
- Pdgfrl (platelet-derived growth factor receptor-like): involved in, IEA
- Smpd3 (sphingomyelin phosphodiesterase 3, neutral): acts upstream of or within, IMP PMID:23651497
- Ptprj (protein tyrosine phosphatase receptor type J): involved in, ISS; ISO
- Ston1 (stonin 1): acts upstream of or within, IMP PMID:26437238
- Sgpl1 (sphingosine phosphate lyase 1): acts upstream of or within, IMP PMID:17143286
- Gab1 (growth factor receptor bound protein 2-associated protein 1): acts upstream of or within, IMP (occurs in epithelial cell) PMID:10779359
- Arid5b (AT-rich interaction domain 5B): acts upstream of or within, IMP PMID:17143286
- Pdgfd (platelet-derived growth factor, D polypeptide): involved in, IBA
- Txnip (thioredoxin interacting protein): acts upstream of or within, IMP PMID:17143286
- Csrnp1 (cysteine-serine-rich nuclear protein 1): acts upstream of or within, IMP PMID:17143286
- Fer (FER tyrosine kinase): involved in, IDA PMID:7623846
- Ptpn11 (protein tyrosine phosphatase, non-receptor type 11): acts upstream of or within, IGI with Abl2 PMID:18827006
- Pdgfa (platelet derived growth factor, alpha): involved in, NAS PMID:7679113; ISS; IBA; IEA; 1 more
- Pdgfrb (platelet derived growth factor receptor, beta polypeptide): acts upstream of or within, IMP PMID:17143286 | involved in, IEA; ISO
- Tiparp (TCDD-inducible poly(ADP-ribose) polymerase): acts upstream of or within, IMP PMID:17143286
- Nrp1 (neuropilin 1): involved in, IEA; ISO
- Bcar1 (breast cancer anti-estrogen resistance 1): involved in, IDA PMID:9083073
- Itgb3 (integrin beta 3): acts upstream of or within, IMP PMID:22984613
- Rgs14 (regulator of G-protein signaling 14): involved in, ISS; ISO; IEA
- Cspg4 (chondroitin sulfate proteoglycan 4): acts upstream of or within, IDA PMID:26437238

Complexes and other annotated entities (2):
- Platelet-derived growth factor AB complex: involved in, NAS PMID:7679113
- Platelet-derived growth factor BB complex: involved in, NAS PMID:7679113

Further genes annotated to more specific terms (4):
Clasp2, Lox, Ptpn1, Vegfa
